mucopolysaccharidosis X
Danio rerio, Alliance of Genome Resources disease annotations

A mucopolysaccharidos characterized by childhood-onset disorder associated with disproportionate short-trunk short stature and skeletal, cardiac, and ophthalmologic abnormalities that has material basis in homozygous or compound heterozygous mutation in the ARSK gene, which encodes arylsulfatase K, on chromosome 5q15.

Identifier: DOID:0061128
Synonyms: ARSK deficiency; ARSK-RELATED CONDITION; arylsulfatase K deficiency; MPS10; MSP type X; mucopolysaccharidosis due to ARSK deficiency
Parent terms: is a mucopolysaccharidosis
Evidence codes: IEA electronic annotation

Associated genes (1):
- arsk (arylsulfatase family, member K): implicated via orthology, IEA based on ARSK (Hsa), Arsk (Mmu)
